acetyl-CoA carboxylase activity
Drosophila melanogaster, Gene Ontology annotations

Catalysis of the reaction: ATP + acetyl-CoA + HCO3- = ADP + phosphate + malonyl-CoA.

Identifier: GO:0003989
Parent terms: is a CoA carboxylase activity
Aspect: molecular function
Evidence codes: IBA biological aspect of ancestor; IEA electronic annotation; ISS sequence or structural similarity

Genes annotated directly (1):
- ACC (Acetyl-CoA carboxylase): enables, IEA; ISS; IBA
